Set: TG(20:1(11Z)/18:3(9Z,12Z,15Z)/20:4(8Z,11Z,14Z,17Z))
Species: Homo sapiens
Database: Harmonizome dataset HMDB Metabolites of Enzymes
Link: http://www.hmdb.ca/metabolites/HMDB50751
Set type: metabolite
Association: protein-metabolite associations by manual literature curation
Measurement: association by literature curation

Genes (34):
APOA1, APOA4, APOA5, APOB, APOC3, APOE, CD36, CEL, CES1, CETP, CPT1A, CPT1B, CPT2, DGAT1, DGAT2, LIPA, LIPC, LIPE, LIPF, LIPG, LPL, MGLL, MOGAT1, MOGAT2, MOGAT3,
MTTP, P4HB, PLB1, PNLIP, PNLIPRP1, PNLIPRP2, PNPLA3, PNPLA4, SLC27A1
